Organism: Homo sapiens
Source: Harmonizome dataset GeneRIF Biological Term Annotations
Set type: biological term
Association: gene-biological term associations from literature-supported statements describing functions of genes
Measurement: association by literature curation

Genes (24):
BDNF, SLC12A5, EGR2, UBE3A, SCARB1, CDKL5, TCF4, APOE, ID4, PRPF40A, LEP, ID2, GHRL, MECP2, DLX5, GABRB3, ID1, FOXG1, FXYD1, NTNG1, SLC12A2, MBD1, MEF2C, ID3

Gene set: rett
